EWS502-bone
Homo sapiens, Enrichr library Achilles fitness

Set type: genes whose shRNA knockdown changes the fitness of a cancer cell line more than in other lines
Resource: http://www.broadinstitute.org/achilles

Fitness increased (246):
ABRAXAS1 ACTR3 ADAM9 ADARB2 ADORA2A-AS1 AKR1B10 ALDH3B1 ANKRD20A9P ANXA8 ANXA8L1 AP1S3 AP2M1 AP2S1 AP3M1 ARHGEF39 ARL16 ARSD ATAD3C ATP5MF-PTCD1 BEND2 BOLA3-DT BTN2A3P C1orf167 C2orf15 C6orf132
CA5B CACNA2D3 CAMKK2 CCDC198 CCL7 CDH6 CFLAR CHDH CHRNA1 CHRNA5 CIB3 COA8 COPA COQ10B CRCP CYP20A1 DAG1 DCAF16 DGKE DHX33 DMBX1 DMC1 DNAJB13 DR1 DTWD2
EFHC1 EGFEM1P EIF3E ELMOD1 EPC1 EPCIP ERLIN2 EXOSC2 FAM177A1 FAM20A FDPSP2 FUT2BP FXN GABRB2 GAREM2 GCLM GNB4 GPN3 GPR19 GPS1 GRIA2 GRM6 GTF2H5 HACD3 HAL
HAUS1 HELLS HNRNPLL HPCAL1 HSCB HSD17B14 HSDL2 IFNAR1 ILF2 INE2 ING2 IPO9 IQCC IRF4 IRF6 KCNJ2 KIF1C KLHL27 KRT17 KRT19 L1TD1 LIN28A LINC00102 LLPH LOC100129518
LOC100131257 LOC100294362 LOC100506499 LOC100507079 LOC256880 LOC283299 LOC285819 LOC389834 LOC440700 LOC440704 LOC729732 LPAR4 LRRC2 LSM3 MAP3K7CL MCMDC2 MCOLN2 MCTS1 MECR MED4 MICA MICOS10 MIF MNX1 MRI1
MUL1 MUSK NAA16 NACA2 NAIP NAV3 NDUFA10 NDUFAF1 NDUFC2-KCTD14 NF1 NINJ2 NPC1 NUDT10 NUDT11 NUP214 OR56B1 P2RX7 PABIR3 PAN2 PARVA PDE6A PDE6B PDE7A PDE7B PDP2
PGF PHAX PHC3 PIGX PIK3R1 PLXNA4 POLDIP3 POLE PPARD PPM1B PRR11 PRXL2A PSMA2 PSMB3 PSMD11 PSMD13 PTCD1 PTPN14 PVR PXMP4 QPRT RAB11FIP4 RAB27A RAB29 RAB31
RAB3B RBBP4 RBBP5 RBM26-AS1 RBM5 RBPJ RERG RFPL1S RHD RHPN2 RNASE8 RND3 RNF168 RNF20 RPS25 RRM1 RTL10 RUBCN RUNDC1 SCAP SCIN SCN2A SEPTIN14 SGSM1 SHBG
SLC14A1 SLC30A8 SLC35E1 SMC1A SP4 SPN SRSF10 SSRP1 ST7 STON2 TAF2 TATDN2 TCEA1 TCTN1 TECTA THRAP3 TIGAR TIPE1 TIPE3 TNFRSF19 TNFRSF9 TRAF3IP2 TRMT9B TSIX TTPA
TUBGCP4 USPL1 UTP14C UTP23 WBP11 WDR82 XIST YARS2 ZBTB8A ZFP14 ZFP36L2 ZFP90 ZG16 ZHX3 ZNF136 ZNF137P ZNF204P ZNF417 ZNF44 ZNF561 ZNF829

Fitness decreased (69):
SACS SULT1C4 HOXD13 WSB2 SMAD4 INSM2 WARS1 ARHGAP15 GPR143 RGN GTF3A GRB10 DNAJC16 STRN4 RHOA FCRL5 ACOT12 SDR16C5 ZNF234 DNAJC6 AIRE WFDC5 FRK EPHB1 ZC3H18
FBXL5 KRT28 NR1H3 MRPL38 DEGS1 ALG8 ALDH9A1 PDCL TWF1 H2BC13 MAP6 SHOX2 SRSF7 PTPA GPR135 H2AC17 GSDME CLASP2 TNFSF11 SLC30A7 H2AC13 SKIL CRYBB2 LOC390705 TNS3
IL2RB PLA2G2A FBXL19 FTH1P3 S100A10 ACSL4 RIPK1 FAM131B ATP1A3 CYLD LAMP1 SRSF3 PER2 RNF17 CAPN12 CDK4 CHD6 MOB3A NUDT13
